microRNA: rno-miR-425-3p
Species: Rattus norvegicus
Database: miRDB v6.0
Method: targets predicted by MirTarget, scored from 50 to 100; a score above 80 is most likely real

Predicted targets, score 80 to 90 (2):
Birc3, Nefh
